# cytoplasmic side of endosome membrane

Organism: Bos taurus
Source: Gene Ontology annotations
Aspect: cellular component
Evidence codes: ISS sequence or structural similarity

The leaflet of the endosome membrane that faces the cytoplasm, including any protein embedded in, attached to, or peripherally associated with it.

Genes annotated directly (1):
- MICALL1 (MICAL like 1): located in, ISS

Further genes annotated to more specific terms (4):
CDIP1, LITAF, RAB21, SNX5

Identifier: GO:0010009
Synonyms: external leaflet of endosome membrane; external side of endosome membrane
Parent terms: is a cytoplasmic side of membrane; part of endosome membrane
Child terms with annotated genes: cytoplasmic side of early endosome membrane (3); cytoplasmic side of late endosome membrane (2)
